autosomal dominant medullary cystic kidney disease with hyperuricemia
Homo sapiens, GenCC gene-disease validity submissions

Identifier: MONDO:0019511

Genes (1):
- UMOD (uromodulin): supportive (autosomal dominant, Orphanet) PMID:20301530
